# Bladder_Dyrskjot05_200genes

Organism: Homo sapiens
Source: GeneSigDB
Tissue: Bladder
Study organism: Human
Platform: Affymetrix array (custom)
Source paper: PMID 15930337, TableS41

Supplemental Table 4: The 200 best markers of progression of early-stage bladder tumors. 1. Result of the t-test statistics used for identifying differentially expressed genes 2. The 5% permutation level

Genes (165):
AC023024.1, AC110814.1, ADAM10, ALDH6A1, ALOX12B, ARHGAP27, ARHGAP45, ASCC1, ASH2L, ATF7IP, AURKB, BIRC6, BLOC1S6, BNIP3L, BZW1, CAST, CATSPER2, CCND1, CCNL2, CD46, CDC20, CDC25B, CHUK, CNOT2, COBLL1,
COL4A2, COMT, COX15, CXADR, CYB5R2, CYFIP1, DAP3, DAZAP1, DMTN, DSG2, ECHDC2, EFR3A, EIF1AY, ENO2, ETV6, FAM156A, FAT1, FER1L4, FERMT1, FGFR3, FHOD1, FOXJ3, FRMD8, FXR1, GALNT1,
GGCT, GLUL, GNAL, GRB7, HBP1, HEYL, HNRNPA0, HPRT1, IDS, IER5L, IGF2, ITGA7, ITIH4, JADE1, KAT2A, KIF4A, LAMTOR3, LANCL1, LHPP, LIMK2, LNPEP, MACF1, MAN2A1, MAP2K2, MAP4K1,
MARCKS, MAST2, MAT2B, MBNL2, MCM7, MEI1, MFSD6, MKNK2, MR1, NCKAP1, NDUFB1, NEURL1B, NGB, NOTCH2, NSD2, NSMCE3, OAZ1, PAFAH1B2, PAMR1, PAN2, PAPOLA, PARP3, PCBP2, PDZK1IP1, PFKFB3,
PHF8, PHKA2, PIF1, PILRB, PLA2G2F, PLBD1, PLCXD1, PLEKHG5, PLK1, PLXND1, PPARD, PRDX5, PRR5, PRXL2A, PSMG2, PTAFR, PTPRF, RAB38, RAB3IP, RAI1, RAMP2, RAPGEF2, RFLNB, RNF139, RNF43,
RPRD1B, SEC14L1, SERINC1, SERPINB5, SETD1B, SF3B3, SH3GLB1, SHCBP1, SLC25A29, SMAD5, SMARCA4, SMARCAD1, SORL1, SOWAHC, SRI, SRSF4, SUCLG2, SUGP2, TAF7, TEPSIN, TMEM14A, TMEM59, TNK2, TP53I13, TRAF4,
TSPAN14, UBB, UBE2S, UBL3, UBR2, UFD1, UGT1A1, UNC93A, VPS35, WDR88, XIAP, ZBTB7A, ZC3HAV1, ZFP91, ZMYM6
